GO term: regulation of dopaminergic neuron differentiation
Species: Rattus norvegicus
Database: Gene Ontology annotations
Description: Any process that modulates the frequency, rate or extent of dopaminergic neuron differentiation.
Identifier: GO:1904338
Parent terms: is a regulation of neuron differentiation
Regulates: regulates dopaminergic neuron differentiation
Child terms with annotated genes: negative regulation of dopaminergic neuron differentiation (3); positive regulation of dopaminergic neuron differentiation (1); regulation of midbrain dopaminergic neuron differentiation (3)
Aspect: biological process
Evidence codes: ISO sequence orthology

Genes annotated directly (1):
- Tiam1 (TIAM Rac1 associated GEF 1): involved in, ISO

Further genes annotated to more specific terms (6):
Dkk1, Shh, Sfrp1, Sfrp2, Wnt3a, Gsk3b
